# TG(18:2(9Z,12Z)/o-18:0/18:3(9Z,12Z,15Z))

Organism: Homo sapiens
Source: Harmonizome dataset HMDB Metabolites of Enzymes
Set type: metabolite
Association: protein-metabolite associations by manual literature curation
Measurement: association by literature curation

Genes (34):
- PNLIPRP1 (pancreatic lipase related protein 1)
- APOA5 (apolipoprotein A5)
- PNPLA4 (patatin like domain 4, phospholipase and triacylglycerol lipase)
- PNPLA3 (patatin like domain 3, 1-acylglycerol-3-phosphate O-acyltransferase)
- MOGAT3 (monoacylglycerol O-acyltransferase 3)
- LIPF (lipase F, gastric type)
- P4HB (prolyl 4-hydroxylase subunit beta)
- MGLL (monoglyceride lipase)
- PNLIP (pancreatic lipase)
- CPT1A (carnitine palmitoyltransferase 1A)
- MOGAT1 (monoacylglycerol O-acyltransferase 1)
- DGAT2 (diacylglycerol O-acyltransferase 2)
- CD36 (CD36 molecule (CD36 blood group))
- APOA1 (apolipoprotein A1)
- CEL (carboxyl ester lipase)
- PNLIPRP2 (pancreatic lipase related protein 2 (gene/pseudogene))
- LIPG (lipase G, endothelial type)
- CES1 (carboxylesterase 1)
- CPT2 (carnitine palmitoyltransferase 2)
- APOA4 (apolipoprotein A4)
- CPT1B (carnitine palmitoyltransferase 1B)
- APOE (apolipoprotein E)
- DGAT1 (diacylglycerol O-acyltransferase 1)
- APOC3 (apolipoprotein C3)
- APOB (apolipoprotein B)
- MOGAT2 (monoacylglycerol O-acyltransferase 2)
- LIPA (lipase A, lysosomal acid type)
- CETP (cholesteryl ester transfer protein)
- SLC27A1 (solute carrier family 27 member 1)
- LIPE (lipase E, hormone sensitive type)
- MTTP (microsomal triglyceride transfer protein)
- LPL (lipoprotein lipase)
- PLB1 (phospholipase B1)
- LIPC (lipase C, hepatic type)

Link: http://www.hmdb.ca/metabolites/HMDB52839
